Organism: Homo sapiens
Source: miEAA, GO Annotations indirect mature

microRNAs (245):
hsa-miR-548c-3p, hsa-miR-4421, hsa-miR-802, hsa-miR-3675-3p, hsa-miR-550a-3-5p, hsa-miR-30a-3p, hsa-miR-4645-3p, hsa-miR-520d-5p, hsa-miR-4695-3p, hsa-miR-6780a-5p, hsa-miR-3163, hsa-miR-155-5p, hsa-miR-887-5p, hsa-miR-4701-3p, hsa-miR-1276, hsa-miR-5692c, hsa-miR-6126, hsa-miR-3929, hsa-miR-4779, hsa-miR-6787-3p, hsa-miR-759, hsa-miR-7160-5p, hsa-miR-371a-5p, hsa-miR-4706, hsa-miR-4649-3p,
hsa-miR-6736-5p, hsa-miR-6829-3p, hsa-miR-1262, hsa-miR-373-5p, hsa-miR-1827, hsa-miR-485-5p, hsa-miR-4478, hsa-miR-4786-5p, hsa-miR-363-3p, hsa-miR-6788-5p, hsa-miR-30c-2-3p, hsa-miR-4772-3p, hsa-miR-6752-3p, hsa-miR-30b-3p, hsa-miR-4252, hsa-miR-4725-3p, hsa-miR-4287, hsa-miR-5690, hsa-miR-4433a-3p, hsa-miR-4797-5p, hsa-miR-1257, hsa-miR-6771-3p, hsa-miR-6867-3p, hsa-miR-890, hsa-miR-4469,
hsa-miR-26b-5p, hsa-miR-541-5p, hsa-miR-519e-5p, hsa-miR-4258, hsa-miR-4745-5p, hsa-miR-4728-5p, hsa-miR-455-3p, hsa-miR-548as-3p, hsa-miR-4638-5p, hsa-miR-450a-5p, hsa-miR-5586-3p, hsa-miR-4768-3p, hsa-miR-942-3p, hsa-miR-6499-3p, hsa-miR-3149, hsa-miR-612, hsa-miR-340-3p, hsa-miR-182-5p, hsa-miR-665, hsa-miR-605-3p, hsa-miR-5692b, hsa-miR-7705, hsa-miR-6777-3p, hsa-miR-382-5p, hsa-miR-3689b-3p,
hsa-miR-3689c, hsa-miR-1273h-5p, hsa-miR-744-5p, hsa-miR-92b-3p, hsa-miR-4271, hsa-miR-6514-3p, hsa-miR-30c-5p, hsa-miR-1271-5p, hsa-miR-372-5p, hsa-miR-613, hsa-miR-6779-5p, hsa-miR-214-5p, hsa-miR-4717-3p, hsa-miR-1910-3p, hsa-miR-4534, hsa-miR-125b-5p, hsa-miR-6512-3p, hsa-miR-6890-3p, hsa-miR-6884-5p, hsa-miR-670-5p, hsa-miR-6511a-5p, hsa-miR-5693, hsa-miR-6785-5p, hsa-miR-6795-5p, hsa-miR-6883-5p,
hsa-miR-24-3p, hsa-miR-215-5p, hsa-miR-4485-5p, hsa-miR-4437, hsa-miR-484, hsa-miR-6780b-5p, hsa-miR-92a-3p, hsa-miR-345-3p, hsa-miR-1238-5p, hsa-miR-6799-5p, hsa-miR-7113-3p, hsa-miR-10a-5p, hsa-miR-769-5p, hsa-miR-6823-5p, hsa-miR-4763-3p, hsa-miR-194-3p, hsa-miR-5699-3p, hsa-miR-1307-3p, hsa-miR-6771-5p, hsa-miR-8079, hsa-miR-643, hsa-miR-371b-5p, hsa-miR-640, hsa-miR-339-5p, hsa-miR-1-3p,
hsa-miR-6776-5p, hsa-miR-4725-5p, hsa-miR-7106-5p, hsa-miR-6849-3p, hsa-miR-4319, hsa-miR-4266, hsa-miR-193b-3p, hsa-miR-6514-5p, hsa-miR-939-3p, hsa-miR-5692a, hsa-miR-4749-5p, hsa-miR-378g, hsa-miR-524-5p, hsa-miR-192-5p, hsa-miR-4312, hsa-miR-6500-3p, hsa-miR-4736, hsa-miR-7151-3p, hsa-miR-6860, hsa-miR-3187-5p, hsa-miR-383-3p, hsa-miR-125a-5p, hsa-miR-6720-5p, hsa-miR-4758-5p, hsa-miR-1304-3p,
hsa-miR-32-5p, hsa-miR-5189-5p, hsa-miR-1245a, hsa-miR-889-3p, hsa-miR-3714, hsa-miR-661, hsa-miR-6825-5p, hsa-miR-30a-5p, hsa-miR-4320, hsa-miR-4290, hsa-miR-1915-3p, hsa-miR-222-3p, hsa-miR-501-5p, hsa-miR-124-3p, hsa-miR-515-5p, hsa-miR-508-5p, hsa-miR-1207-5p, hsa-miR-302f, hsa-miR-3611, hsa-miR-4732-3p, hsa-miR-196a-3p, hsa-miR-297, hsa-miR-6749-3p, hsa-miR-3190-3p, hsa-miR-5193,
hsa-miR-616-5p, hsa-miR-6128, hsa-miR-4537, hsa-miR-542-3p, hsa-miR-6741-3p, hsa-miR-675-3p, hsa-miR-6747-3p, hsa-miR-1281, hsa-miR-218-5p, hsa-miR-4738-3p, hsa-miR-96-5p, hsa-miR-1271-3p, hsa-miR-8082, hsa-miR-342-3p, hsa-miR-6811-3p, hsa-miR-212-5p, hsa-miR-4481, hsa-miR-6742-3p, hsa-miR-625-5p, hsa-miR-219b-3p, hsa-miR-4480, hsa-miR-7108-3p, hsa-miR-891a-3p, hsa-miR-206, hsa-miR-186-3p,
hsa-miR-6764-5p, hsa-miR-6516-5p, hsa-miR-4684-5p, hsa-miR-136-5p, hsa-miR-6791-3p, hsa-miR-150-5p, hsa-miR-6070, hsa-miR-3689a-3p, hsa-miR-1285-3p, hsa-miR-6746-5p, hsa-miR-7-5p, hsa-miR-6767-3p, hsa-miR-129-5p, hsa-miR-4493, hsa-miR-567, hsa-miR-564, hsa-miR-766-3p, hsa-miR-367-3p, hsa-miR-652-5p, hsa-miR-4698, hsa-miR-6077, hsa-miR-4685-3p, hsa-miR-7150, hsa-miR-5589-3p, hsa-miR-10b-5p,
hsa-miR-3613-3p, hsa-miR-3188, hsa-miR-3146, hsa-miR-4284, hsa-miR-7977, hsa-miR-4674, hsa-miR-550a-5p, hsa-miR-374c-3p, hsa-miR-3174, hsa-miR-31-5p, hsa-miR-6887-5p, hsa-miR-4765, hsa-let-7a-5p, hsa-miR-3189-3p, hsa-miR-30c-1-3p, hsa-miR-25-3p, hsa-miR-2355-5p, hsa-miR-599, hsa-miR-6827-3p, hsa-miR-149-3p

microRNA set: exosome (RNase complex) (GO:0000178)
